Organism: Mus musculus
Source: MSigDB 2026.2.Mm, Mammalian Phenotype Ontology

Members (7):
- Cacna1e (calcium channel, voltage-dependent, R type, alpha 1E subunit)
- Cacna2d1 (calcium channel, voltage-dependent, alpha2/delta subunit 1)
- Hcn2 (hyperpolarization-activated, cyclic nucleotide-gated K+ 2)
- Il6st (interleukin 6 signal transducer)
- Kcna5 (potassium voltage-gated channel, shaker-related subfamily, member 5)
- Kcnh6 (potassium voltage-gated channel, subfamily H (eag-related), member 6)
- Kcnt1 (potassium channel, subfamily T, member 1)

Gene list: MP_ABNORMAL_CHANNEL_RESPONSE_INTENSITY
any change in the value for changes in the degree of de- or hyperpolarization or number of action potentials in response to a specific stimulus recorded from ion channels
Exact source: MP:0003486
